Organism: Homo sapiens
Source: Enrichr library Rare Diseases GeneRIF ARCHS4 Predictions
Set type: genes associated with a disease
Resource: https://www.ncbi.nlm.nih.gov/gene/about-generif

Genes (200):
PARK7, ECHS1, MRPL34, AIMP2, TOMM5, PSMA1, SLC25A4, HIGD1A, NDUFS6, TRIAP1, MRPL39, NDUFB6, METTL5, HCCS, SNU13, SEC61B, COX6A1, LSM4, HINT1, SSBP1, IFT25, BCCIP, PSMA2, TMEM14B, UTP11,
OSTC, MRPS24, EIF2S3, NDUFC2, NOP16, UQCRQ, ATP5F1B, GHITM, SKP1, MRPL47, PSMB5, CHCHD4, MRPL36, SNRPC, MRPL20, COPS6, MRPL40, SOD1, AURKAIP1, ATP5MC1, PSMA4, UQCR11, ETFA, ATP5PB, COX5A,
MRPS18B, ATP5F1A, CCT5, TIMM8A, MRPS18A, MRPL14, PSMA3, APRT, GOT1, EMC6, CHCHD1, CCT6A, EXOSC7, PSMG1, HSD17B10, SFXN4, ANAPC11, NDUFA8, NME2, MDH2, CIAO2A, EIF3I, COX4I1, SNRNP25, SLIRP,
NDUFA12, ACAA2, C11orf58, CISD1, NDUFS5, PSMB6, SNRPD2, EIF1AX, NDUFB8, IDH1, COX14, MRPL16, COA6, ECI2, FKBP3, ATP5F1C, HDDC2, EBNA1BP2, H2AZ1, VDAC3, MRPL13, PSMC2, SNRPF, MRPS7, MRPL37,
EBP, PSMD14, COA4, RFC4, NDUFB4, PSMD11, EIF3K, NDUFV2, MTCH2, TSFM, MRPL32, MRPS15, ATP5IF1, PDHB, TIMM13, MRPL15, CDC123, TOMM6, CACYBP, SNRPA1, NHP2, MRPL27, ADSL, HAX1, MDH1,
PDHA1, WDR77, SDHD, POMP, MRPL51, MIS18A, GTF3C6, SLC25A5, TIMCC, ECH1, SNRPD3, PDCD5, MRPL55, UBE2L3, PAM16, MRPL57, UQCRH, SH3BGR, ATP5PF, MRPL58, TIMM23, UQCRC1, TAF9, PRDX1, PRDX3,
MRPL11, ILF2, PPA1, NDUFB9, GGCT, TOMM22, UQCRFS1, PAK1IP1, NAXE, NME1, GPN3, SF3B5, DTYMK, SAP18, AGL, MRPL21, POP7, TMEM14C, PSMB1, SUCLA2, COPS3, COX5B, PSMB2, GOT2, VDAC2,
MRPS9, LSM3, EEF1E1, GMNN, CENPW, PHB1, ATP5PO, PRDX4, RSL1D1, PSMB7, CCT8, EMG1, BRIX1, BCAS2, EMC4, TIMM10, LDHB, MRPL22, RAN, NDUFS8, SDHB, GTF2A2, PSMA7, CYCS, NDUFAB1

Set: Lactic acidosis congenital infantile
